head kidney
Danio rerio, Alliance of Genome Resources curated wild-type expression

The zebrafish head kidney consists of fused bilateral lobes located in the anterior part of the kidney.  It is analogous to the mammalian bone marrow and the primary site of definitive hematopoiesis.

Identifier: ZFA:0000669
Synonyms: anterior kidney; kidney marrow
Parent terms: is a compound organ; part of kidney; part of endocrine system; part of hematopoietic system
Child terms with annotated genes: interrenal gland (12)
Aspect: zebrafish anatomy

Genes expressed here (145):
- s100v2 (S100 calcium binding protein V2): (Adult, RT-PCR) PMID:31546038
- eef1a1l1 (eukaryotic translation elongation factor 1 alpha 1, like 1): (Adult, RT-PCR) PMID:19192305
- gata1a (GATA binding protein 1a): (Larval:Day 5, RNA in situ) PMID:26104663; (Adult, RT-PCR) PMID:32585597; 1 more
- col1a1a (collagen, type I, alpha 1a): (Adult, immunohistochemistry) PMID:39810250; (Adult, RT-PCR) PMID:39810250
- s100z (S100 calcium binding protein Z): (Adult, RT-PCR) PMID:31546038
- s100a11 (S100 calcium binding protein A11): (Adult, RT-PCR) PMID:31546038
- atf6 (activating transcription factor 6): (Adult, RT-PCR) PMID:40603434
- cd180 (CD180 molecule): (Adult, RT-PCR) PMID:25681741
- ikzf1 (IKAROS family zinc finger 1 (Ikaros)): (Juvenile:Days 45-89, RNA in situ) PMID:20823231; (Adult, RT-PCR) PMID:32585597
- nr5a1a (nuclear receptor subfamily 5, group A, member 1a): (Pharyngula:Prim-5, RNA in situ) PMID:15725073; (Pharyngula:Prim-15, RNA in situ) PMID:14517294
- tp53 (tumor protein p53): (Adult, RNA in situ) PMID:40603434
- hsd3b1 (hydroxy-delta-5-steroid dehydrogenase, 3 beta- and steroid delta-isomerase 1): (Adult, RT-PCR) PMID:25974401; (Adult, RT-PCR) PMID:31237951
- mrap (melanocortin 2 receptor accessory protein): (Adult, RT-PCR) PMID:20138960
- cd28 (CD28 molecule): (Adult, RT-PCR) PMID:36995466
- cxcr4a (C-X-C motif chemokine receptor 4a): (Adult, RT-PCR) PMID:20592249
- crp7 (C-reactive protein 7): (Adult, RNA-seq) PMID:28915434
- mpl (MPL proto-oncogene, thrombopoietin receptor): (Adult, RT-PCR) PMID:39810250
- il22 (interleukin 22): (Adult, RT-PCR) PMID:23999050; (Larval:Days 14-20, RT-PCR) PMID:23999050; 12 more
- ly86 (lymphocyte antigen 86): (Adult, RT-PCR) PMID:25681741; (Adult, RT-PCR) PMID:27402697
- cd79a (CD79a molecule, immunoglobulin-associated alpha): (Adult, RNA in situ) PMID:28739882; (Adult, RT-PCR) PMID:28739882
- itga2b (integrin subunit alpha 2b): (Adult, RT-PCR) PMID:39810250
- gss (glutathione synthetase): (Segmentation:20-25 somites, RNA in situ) PMID:24008197
- cd79b (CD79b molecule, immunoglobulin-associated beta): (Adult, RT-PCR) PMID:28739882; (Adult, RT-PCR) PMID:32585597; 1 more
- ifnphi1 (interferon phi 1): (Adult, RT-PCR) PMID:32285982; (Adult, RT-PCR) PMID:26133072
- ight (immunoglobulin heavy constant tau): (Adult, RT-PCR) PMID:36334699; (Adult, RT-PCR) PMID:32822590; 1 more
- hsd17b3 (hydroxysteroid 17-beta dehydrogenase 3): (Adult, RT-PCR) PMID:31237951
- cyp19a1a (cytochrome P450 family 19 subfamily A member 1a): (Adult, RT-PCR) PMID:31237951
- lclat1 (lysocardiolipin acyltransferase 1): (Adult, RT-PCR) PMID:40603434
- mc1r (melanocortin 1 receptor): (Adult, RT-PCR) PMID:24709359
- gsdmeb (gasdermin Eb): (Adult, RT-PCR) PMID:31852739
- cebp1 (CCAAT/enhancer binding protein (C/EBP) 1): (Adult, RT-PCR) PMID:33483612
- rag1 (recombination activating 1): (Adult, RT-PCR) PMID:32585597; (Adult, RT-PCR) PMID:32822590; 3 more
- atf4b (activating transcription factor 4b): (Adult, RNA in situ) PMID:40603434
- tet1 (tet methylcytosine dioxygenase 1): (Adult, RT-PCR) PMID:25512612
- defbl1 (defensin, beta-like 1): (Juvenile:Days 30-44, RT-PCR) PMID:30590163; (Juvenile:Days 45-89, RT-PCR) PMID:30590163
- tgfb1a (transforming growth factor, beta 1a): (Adult, RT-PCR) PMID:39810250
- ikzf4 (IKAROS family zinc finger 4): (Adult, RT-PCR) PMID:36995466
- s100a1 (S100 calcium binding protein A1): (Adult, RT-PCR) PMID:31546038
- ight2 (immunoglobulin heavy constant tau 2): (Adult, RT-PCR) PMID:19931913
- foxp3b (forkhead box P3b): (Adult, RT-PCR) PMID:29066577
- crp6 (C-reactive protein 6): (Adult, RNA-seq) PMID:28915434
- bty (bloodthirsty): (Hatching:Long-pec, RNA in situ) PMID:15890331
- nfkb2 (nuclear factor of kappa light polypeptide gene enhancer in B-cells 2 (p49/p100)): (Adult, RT-PCR) PMID:36334699
- nccrp1 (P1, F-box associated domain containing): (Adult, RT-PCR) PMID:19192305
- crp1 (C-reactive protein 1): (Adult, RNA-seq) PMID:28915434
- gsdmea (gasdermin Ea): (Adult, RT-PCR) PMID:31852739
- cyp11a1.1 (cytochrome P450 family 11 subfamily A member 1, tandem duplicate 1): (Adult, RT-PCR) PMID:31237951
- crp3 (C-reactive protein 3): (Adult, RNA-seq) PMID:28915434
- lta (lymphotoxin alpha (TNF superfamily, member 1)): (Adult, RT-PCR) PMID:24269726
- s100t (S100 calcium binding protein T): (Adult, RT-PCR) PMID:31546038
- icn (ictacalcin): (Adult, RT-PCR) PMID:31546038
- baxa (BCL2 associated X, apoptosis regulator a): (Adult, RNA in situ) PMID:40603434
- epor (erythropoietin receptor): (Larval:Days 14-20, RNA in situ) PMID:17579187
- cxcr4b (C-X-C motif chemokine receptor 4b): (Adult, RT-PCR) PMID:20592249; (Larval:Days 7-13, RNA in situ) PMID:20335444
- ddit3 (DNA damage inducible transcript 3): (Adult, RT-PCR) PMID:40603434
- nos2a (nitric oxide synthase 2a, inducible): (Adult, RT-PCR) PMID:36334699
- trac (T cell receptor alpha constant): (Adult, RNA in situ) PMID:32822590; (Adult, RT-PCR) PMID:19192305; 1 more
- cebpd (CCAAT enhancer binding protein delta): (Adult, RT-PCR) PMID:40603434
- mxc (myxovirus (influenza virus) resistance C): (Adult, RT-PCR) PMID:26133072
- il10 (interleukin 10): (Adult, RT-PCR) PMID:36334699
- s100a10a (S100 calcium binding protein A10a): (Adult, RT-PCR) PMID:31546038
- slc6a4b (solute carrier family 6 member 4b): (Adult, RT-PCR) PMID:38416162
- spi1b (Spi-1 proto-oncogene b): (Adult, RT-PCR) PMID:33483612; (Juvenile:Days 45-89, RNA in situ) PMID:20823231
- mir223 (microRNA 223): (Adult, RT-PCR) PMID:25869932
- tnfa (tumor necrosis factor a (TNF superfamily, member 2)): (Adult, RT-PCR) PMID:36334699; (Adult, RT-PCR) PMID:24269726
- lck (LCK proto-oncogene, Src family tyrosine kinase): (Adult, RT-PCR) PMID:19218482; (Adult, RT-PCR) PMID:32822590; 1 more
- prox1a (prospero homeobox 1a): (Hatching:Long-pec, RNA in situ) PMID:14517294; (Pharyngula:Prim-5, RNA in situ) PMID:14517294; 1 more
- il1b (interleukin 1, beta): (Adult, RT-PCR) PMID:36334699; (Adult, RT-PCR) PMID:32285982
- tnfsf14a (TNF superfamily member 14a): (Adult, RT-PCR) PMID:23041296
- atf4a (activating transcription factor 4a): (Adult, RNA in situ) PMID:40603434
- foxp3a (forkhead box P3a): (Adult, RT-PCR) PMID:29066577
- elovl4a (ELOVL fatty acid elongase 4a): (Adult, RT-PCR) PMID:20601113
- hadhaa (hydroxyacyl-CoA dehydrogenase trifunctional multienzyme complex subunit alpha a): (Adult, RT-PCR) PMID:40603434
- nkl.4 (NK-lysin tandem duplicate 4): (Adult, RT-PCR) PMID:19192305; (Adult, RT-PCR) PMID:36995466
- myb (MYB proto-oncogene, transcription factor): (Larval:Day 5, RNA in situ) PMID:21228005; (Larval:Day 5, RNA in situ) PMID:26138676; 5 more
- csf1ra (colony stimulating factor 1 receptor, a): (Adult, RT-PCR) PMID:34979548
- tafazzin (tafazzin, phospholipid-lysophospholipid transacylase): (Adult, RT-PCR) PMID:40603434
- grna.2 (granulin a, tandem duplicate 2): (Larval:Day 5, RNA in situ) PMID:16277664
- cyp11a1.2 (cytochrome P450 family 11 subfamily A member 1, tandem duplicate 2): (Adult, RT-PCR) PMID:23671259
- mrap2a (melanocortin 2 receptor accessory protein 2a): (Adult, RT-PCR) PMID:20138960
- s100a10b (S100 calcium binding protein A10b): (Adult, RT-PCR) PMID:31546038
- mpx (myeloid-specific peroxidase): (Adult, RT-PCR) PMID:32822590; (Juvenile:Days 45-89, RNA in situ) PMID:20823231; 2 more
- nlrp1 (NLR family pyrin domain containing 1): (Adult, RT-PCR) PMID:30150286
- fdx1b (ferredoxin 1b): (Adult, RT-PCR) PMID:26650568
- hsd11b2 (hydroxysteroid 11-beta dehydrogenase 2): (Adult, RT-PCR) PMID:23042946
- lcp1 (lymphocyte cytosolic protein 1 (L-plastin)): (Juvenile:Days 45-89, RNA in situ) PMID:20823231; (Larval:Day 5, RNA in situ) PMID:26104663
- tert (telomerase reverse transcriptase): (Juvenile:Days 45-89, RT-PCR) PMID:21347393; (Adult, RT-PCR) PMID:21347393
- tet3 (tet methylcytosine dioxygenase 3): (Adult, RT-PCR) PMID:25512612
- cebpa (CCAAT enhancer binding protein alpha): (Adult, RT-PCR) PMID:40603434; (Adult, RT-PCR) PMID:32585597; 1 more
- il2rb (interleukin 2 receptor subunit beta): (Adult, RT-PCR) PMID:32822590
- cyp17a1 (cytochrome P450 family 17 subfamily A member 1): (Adult, RT-PCR) PMID:31237951
- pycard (PYD and CARD domain containing): (Adult, RT-PCR) PMID:30150286
- c3a.2 (complement C3a, tandem duplicate 2): (Adult, RT-PCR) PMID:36334699
- igiv1s1 (immunoglobulin light iota variable 1, s1): (Adult, RT-PCR) PMID:19218482
- slc16a3b (solute carrier family 16 member 3b): (Adult, RT-PCR) PMID:39810250; (Adult, immunohistochemistry) PMID:39810250
- mc2r (melanocortin 2 receptor): (Adult, RT-PCR) PMID:20138960
- cyp11c1 (cytochrome P450, family 11, subfamily C, polypeptide 1): (Adult, RT-PCR) PMID:31237951
- crp5 (c-reactive protein, pentraxin-related 5): (Adult, RNA-seq) PMID:28915434
- caspa (caspase a): (Adult, RT-PCR) PMID:30150286
- tapt1b (transmembrane anterior posterior transformation 1b): (Larval:Protruding-mouth, RNA in situ) PMID:26365339
- ccl25b (C-C motif chemokine ligand 25b): (Adult, RNA in situ) PMID:22842207
- csf1rb (colony stimulating factor 1 receptor, b): (Adult, RT-PCR) PMID:34979548
- irf3 (interferon regulatory factor 3): (Adult, RT-PCR) PMID:32285982
- pax5 (paired box 5): (Adult, RT-PCR) PMID:32822590; (Adult, RT-PCR) PMID:32585597
- rag2 (recombination activating gene 2): (Adult, RT-PCR) PMID:19218482; (Adult, RT-PCR) PMID:32822590
- abcg2c (ATP-binding cassette, sub-family G (WHITE), member 2c): (Adult, RT-PCR) PMID:17932252
- dhx58 (DExH-box helicase 58): (Juvenile:Days 45-89, RT-PCR) PMID:35982787
- mxb (myxovirus (influenza) resistance B): (Adult, RT-PCR) PMID:26133072
- hsd3b2 (hydroxy-delta-5-steroid dehydrogenase, 3 beta- and steroid delta-isomerase 2): (Adult, RT-PCR) PMID:25974401
- nkl.2 (NK-lysin tandem duplicate 2): (Adult, RT-PCR) PMID:36995466
- cyp21a2 (cytochrome P450 family 21 subfamily A member 2): (Adult, RT-PCR) PMID:31237951
- cdkn1a (cyclin dependent kinase inhibitor 1A): (Adult, RNA in situ) PMID:40603434
- ifnphi3 (interferon phi 3): (Adult, RT-PCR) PMID:32285982; (Adult, RT-PCR) PMID:26133072
- icn2 (ictacalcin 2): (Adult, RT-PCR) PMID:31546038
- slc6a4a (solute carrier family 6 member 4a): (Adult, RT-PCR) PMID:38416162
- caspb (caspase b): (Adult, RT-PCR) PMID:30150286
- grna.1 (granulin a, tandem duplicate 1): (Larval:Day 5, RNA in situ) PMID:16277664
- hadhab (hydroxyacyl-CoA dehydrogenase trifunctional multienzyme complex subunit alpha b): (Adult, RT-PCR) PMID:40603434
- socs1b (suppressor of cytokine signaling 1b): (Adult, RT-PCR) PMID:26133072
- mrap2b (melanocortin 2 receptor accessory protein 2b): (Adult, RT-PCR) PMID:20138960
- s100v1 (S100 calcium binding protein V1): (Adult, RT-PCR) PMID:31546038
- fdx1 (ferredoxin 1): (Adult, RT-PCR) PMID:26650568
- ighm (immunoglobulin heavy constant mu): (Adult, RT-PCR) PMID:36334699; (Adult, RT-PCR) PMID:32822590; 5 more
- ifnphi2 (interferon phi 2): (Adult, RT-PCR) PMID:26133072
- stub1 (STIP1 homology and U-Box containing protein 1): (Adult, RT-PCR) PMID:34630034
- asxl1 (ASXL transcriptional regulator 1): (Adult, RT-PCR) PMID:33483612
- myd88 (MYD88 innate immune signal transduction adaptor): (Adult, RT-PCR) PMID:19218482
- crp2 (C-reactive protein 2): (Adult, RNA-seq) PMID:28915434
- hamp (hepcidin antimicrobial peptide): (Adult, RT-PCR) PMID:32285982; (Juvenile:Days 45-89, RT-PCR) PMID:30590163; 1 more
- cd8a (CD8 subunit alpha): (Adult, RT-PCR) PMID:36995466
- il6 (interleukin 6 (interferon, beta 2)): (Adult, RT-PCR) PMID:40603434; (Adult, RT-PCR) PMID:36334699; 1 more
- ptgs2a (prostaglandin-endoperoxide synthase 2a): (Adult, RT-PCR) PMID:36334699
- lyz (lysozyme): (Adult, RT-PCR) PMID:36334699; (Adult, RT-PCR) PMID:32822590; 4 more
- tnfb (tumor necrosis factor b (TNF superfamily, member 2)): (Adult, RT-PCR) PMID:24269726
- crp4 (C-reactive protein 4): (Adult, RNA-seq) PMID:28915434
- wt1a (WT1 transcription factor a): (Segmentation:20-25 somites, RNA in situ) PMID:24008197
- bbc3 (BCL2 binding component 3): (Adult, RNA in situ) PMID:40603434
- slc16a1b (solute carrier family 16 member 1b): (Adult, RT-PCR) PMID:39810250
- il15l (interleukin 15, like): (Adult, RNA in situ) PMID:16919968
- s100b (S100 calcium binding protein, beta (neural)): (Adult, RT-PCR) PMID:31546038
- cd37 (CD37 molecule): (Adult, RT-PCR) PMID:32822590
- tet2 (tet methylcytosine dioxygenase 2): (Adult, RT-PCR) PMID:25512612
- ifng1 (interferon gamma 1): (Adult, RT-PCR) PMID:36334699
- hbae1.1 (hemoglobin, alpha embryonic 1.1): (Larval:Day 5, RNA in situ) PMID:30482793; (Larval:Day 5, RNA in situ) PMID:26104663; 1 more
- caiap (CARD- and ANK-containing Inflammasome Adaptor Protein): (Adult, RT-PCR) PMID:29123523

Further genes annotated to more specific terms (4):
abcd1, star, cyp17a2, dbh
